Organism: Mus musculus
Source: MSigDB 2026.2.Mm, GO biological process

Members (11):
- Lonrf2 (LON peptidase N-terminal domain and ring finger 2)
- Hsf1 (heat shock factor 1)
- Zc3h12a (zinc finger CCCH type containing 12A)
- Ifng (interferon gamma)
- Hnrnpa1 (heterogeneous nuclear ribonucleoprotein A1)
- Daxx (Fas death domain-associated protein)
- Nfe2l2 (nuclear factor, erythroid derived 2, like 2)
- Mapk13 (mitogen-activated protein kinase 13)
- Nefh (neurofilament, heavy polypeptide)
- Nefl (neurofilament, light polypeptide)
- Atg7 (autophagy related 7)

Gene set: GOBP_RESPONSE_TO_SODIUM_ARSENITE
response to sodium arsenite
Exact source: GO:1903935
